microRNA set: EMC7
Species: Homo sapiens
Database: miEAA, miRTarBase mature

microRNAs (61):
hsa-miR-1207-3p, hsa-miR-1224-3p, hsa-miR-1228-3p, hsa-miR-1260a, hsa-miR-1260b, hsa-miR-1277-5p, hsa-miR-1278, hsa-miR-150-5p, hsa-miR-186-3p, hsa-miR-190a-3p, hsa-miR-192-5p, hsa-miR-1976, hsa-miR-215-5p, hsa-miR-218-5p, hsa-miR-2355-5p, hsa-miR-24-3p, hsa-miR-26b-5p, hsa-miR-3163, hsa-miR-3190-5p, hsa-miR-3194-5p, hsa-miR-342-3p, hsa-miR-3614-5p, hsa-miR-3675-3p, hsa-miR-369-3p, hsa-miR-374a-5p,
hsa-miR-374b-5p, hsa-miR-3926, hsa-miR-3934-5p, hsa-miR-3973, hsa-miR-410-3p, hsa-miR-4282, hsa-miR-4284, hsa-miR-4433a-3p, hsa-miR-4530, hsa-miR-4684-5p, hsa-miR-4722-3p, hsa-miR-5011-5p, hsa-miR-505-5p, hsa-miR-5089-5p, hsa-miR-532-3p, hsa-miR-548av-5p, hsa-miR-548c-3p, hsa-miR-548k, hsa-miR-548s, hsa-miR-5692a, hsa-miR-5692b, hsa-miR-5692c, hsa-miR-590-3p, hsa-miR-619-5p, hsa-miR-646,
hsa-miR-6500-3p, hsa-miR-6506-5p, hsa-miR-6727-3p, hsa-miR-6747-3p, hsa-miR-6771-3p, hsa-miR-6778-3p, hsa-miR-6849-3p, hsa-miR-6858-3p, hsa-miR-6874-5p, hsa-miR-7977, hsa-miR-8054
